diacylglycerol O-acyltransferase activity
Candida albicans SC5314, Gene Ontology annotations

Catalysis of the reaction: acyl-CoA + 1,2-diacylglycerol = CoA + triacylglycerol.

Identifier: GO:0004144
Parent terms: is a acylglycerol O-acyltransferase activity
Aspect: molecular function
Evidence codes: IBA biological aspect of ancestor

Genes annotated directly (1):
- CAALFM_C303760WA (diacylglycerol O-acyltransferase): enables, IBA
